# Fused Kidney

Organism: Rattus norvegicus
Source: Rat Genome Database disease ontology annotations
Evidence codes: ISO sequence orthology

Congenital fusion of two kidneys.

Genes annotated directly (18):
- Acadm (acyl-CoA dehydrogenase medium chain): ISO from ClinVar PMID:11346377
- Add1 (adducin 1): ISO from ClinVar PMID:32641753
- Asxl3 (ASXL transcriptional regulator 3): ISO from ClinVar PMID:25741868
- Brpf1 (bromodomain and PHD finger containing, 1): ISO from ClinVar PMID:25741868
- Capn15 (calpain 15): ISO from ClinVar PMID:25741868
- Crebbp (CREB binding lysine acetyltransferase): ISO from ClinVar PMID:25741868
- Ctnnb1 (catenin beta 1): ISO from ClinVar PMID:25741868
- Ep300 (EP300 lysine acetyltransferase): ISO from ClinVar PMID:25741868
- Hbb-b1 (hemoglobin, beta adult major chain): ISO from ClinVar PMID:14576320
- Hmgcs2 (3-hydroxy-3-methylglutaryl-CoA synthase 2): ISO from ClinVar PMID:25741868
- Kmt2d (lysine methyltransferase 2D): ISO from ClinVar PMID:25741868
- Mefv (MEFV innate immunity regulator, pyrin): ISO from ClinVar PMID:10090880
- Nipbl (NIPBL, cohesin loading factor): ISO from ClinVar PMID:30311386
- Odad2 (outer dynein arm docking complex subunit 2): ISO from ClinVar PMID:25741868
- Phf6 (PHD finger protein 6): ISO from ClinVar PMID:25741868
- Pkhd1 (PKHD1 ciliary IPT domain containing fibrocystin/polyductin): ISO from ClinVar PMID:25741868
- Pqbp1 (polyglutamine binding protein 1): ISO from ClinVar PMID:21267006
- Ptpn11 (protein tyrosine phosphatase, non-receptor type 11): ISO from ClinVar PMID:11992261

Genes annotated directly: ISO from ClinVar (5):
- Cic (capicua transcriptional repressor)
- Exoc3l2 (exocyst complex component 3-like 2)
- Gch1 (GTP cyclohydrolase 1)
- Ints1 (integrator complex subunit 1)
- Puf60 (poly-U binding splicing factor 60)

Identifier: DOID:9004108
Synonyms: Cake Kidney; Cake Kidneys; Congenital Fusion of Kidneys; Congenital Lobulation of Kidneys; Crossed Fused Ectopia; Crossed Fused Ectopia of Kidneys
Parent terms: is a Urogenital Abnormalities
